Organism: Homo sapiens
Source: Harmonizome dataset PFOCR Pathway Figure Associations 2024
Set type: pathway
Association: protein-pathway associations extracted from figures in published literature
Measurement: association by literature curation

Genes (9):
CASP8, DAXX, FADD, BID, CASP9, TRAF2, TNF, FAS, CASP3

Gene list: PMC2895966__F2
Heat Shock Protein 70 (Hsp70) as an Emerging Drug Target (Pathway Figure Optical Character Recognition, )
Study: PMC2895966
Link: https://pfocr.wikipathways.org/figures/PMC2895966__F2.html
